Metapneumovirus infections
Homo sapiens, Rat Genome Database disease ontology annotations

Infections with viruses of the genus Metapneumovirus, a genus of the subfamily PNEUMOVIRINAE that includes human Metapneumovirus and avian Metapneumovirus.

Identifier: DOID:9005757
Synonyms: Metapneumovirus infection
Parent terms: is a Pneumovirinae infections
Evidence codes: ISO sequence orthology

Genes annotated directly (2):
- CD1D (CD1d molecule): ISO PMID:32463330
- MAVS (mitochondrial antiviral signaling protein): severity, ISO PMID:25953917
